Set: Cytochrome c-mediated apoptotic response
Species: Homo sapiens
Database: Harmonizome dataset Reactome Pathways 2024
Link: https://reactome.org/PathwayBrowser/#/R-HSA-111461
Set type: pathway
Association: protein-pathway associations from curated pathways
Measurement: association by literature curation

Genes (13):
- CASP7 (caspase 7)
- APIP (APAF1 interacting protein)
- UACA (uveal autoantigen with coiled-coil domains and ankyrin repeats)
- CARD8 (caspase recruitment domain family member 8)
- DIABLO (diablo IAP-binding mitochondrial protein)
- CASP9 (caspase 9)
- APAF1 (apoptotic peptidase activating factor 1)
- CYCS (cytochrome c, somatic)
- CASP3 (caspase 3)
- XIAP (X-linked inhibitor of apoptosis)
- MAPK3 (mitogen-activated protein kinase 3)
- AVEN (apoptosis and caspase activation inhibitor)
- MAPK1 (mitogen-activated protein kinase 1)
